Organism: Homo sapiens
Source: Harmonizome dataset PFOCR Pathway Figure Associations 2024
Set type: pathway
Association: protein-pathway associations extracted from figures in published literature
Measurement: association by literature curation

Genes (19):
- TRIM24 (tripartite motif containing 24)
- FER (FER tyrosine kinase)
- SPATA6 (spermatogenesis associated 6)
- ARHGEF3 (Rho guanine nucleotide exchange factor 3)
- HNF4A (hepatocyte nuclear factor 4 alpha)
- RORC (RAR related orphan receptor C)
- CKM (creatine kinase, M-type)
- MKI67 (marker of proliferation Ki-67)
- TAOK3 (TAO kinase 3)
- INCENP (inner centromere protein)
- LEPR (leptin receptor)
- POFUT1 (protein O-fucosyltransferase 1)
- BPGM (bisphosphoglycerate mutase)
- PRR14 (proline rich 14)
- ADIPOR2 (adiponectin receptor 2)
- STAT3 (signal transducer and activator of transcription 3)
- RORA (RAR related orphan receptor A)
- DSN1 (DSN1 component of MIS12 kinetochore complex)
- TMF1 (TATA element modulatory factor 1)

Set: PMC3251560__F7
Class IA PI3Kinase Regulatory Subunit, p85A, Mediates Mast Cell Development through Regulation of Growth and Survival Related Genes (Pathway Figure Optical Character Recognition, )
Study: PMC3251560
Link: https://pfocr.wikipathways.org/figures/PMC3251560__F7.html
